# cyclic pyranopterin monophosphate synthase activity

Organism: Escherichia coli K-12
Source: Gene Ontology annotations
Aspect: molecular function
Evidence codes: IBA biological aspect of ancestor; IDA direct assay; IEA electronic annotation

Catalysis of the reaction: (8S)-3',8-cyclo-7,8-dihydroguanosine 5'-triphosphate = cyclic pyranopterin phosphate + diphosphate.

Genes annotated directly (2):
- moaC (cyclic pyranopterin monophosphate synthase): enables, IDA PMID:25941396; IEA
- moaA (GTP 3',8'-cyclase): enables, IBA

Identifier: GO:0061799
Parent terms: is a phosphorus-oxygen lyase activity
